Organism: Homo sapiens
Source: Harmonizome dataset HPO Gene-Disease Associations
Set type: phenotype
Association: gene-phenotype associations by mapping disease genes to disease phenotypes
Measurement: association by data aggregation

Genes (10):
- ATXN7 (ataxin 7)
- FZD4 (frizzled class receptor 4)
- LRP5 (LDL receptor related protein 5)
- MTTP (microsomal triglyceride transfer protein)
- NR2E3 (nuclear receptor subfamily 2 group E member 3)
- PRPH2 (peripherin 2)
- ROM1 (retinal outer segment membrane protein 1)
- SAG (S-antigen visual arrestin)
- TREX1 (three prime repair exonuclease 1)
- TSPAN12 (tetraspanin 12)

Gene set: pigmentary retinal degeneration
Link: http://compbio.charite.de/hpoweb/showterm?id=HP:0001146
